# GTPase activity

Organism: Sus scrofa
Source: Gene Ontology annotations
Aspect: molecular function
Evidence codes: IBA biological aspect of ancestor; IEA electronic annotation; IMP mutant phenotype; ISS sequence or structural similarity

Catalysis of the reaction: GTP + H2O = GDP + H+ + phosphate.

Genes annotated directly (4):
- ENTPD1 (ectonucleoside triphosphate diphosphohydrolase 1): enables, ISS; IEA
- GPN2 (GPN-loop GTPase 2): enables, ISS; IBA
- MX1 (MX dynamin like GTPase 1): enables, IMP PMID:24500530; IEA; IBA
- TUBA1B (tubulin alpha 1b): enables, ISS

Genes annotated directly: enables, IEA; IBA (111):
A0A287A0E5, A0A287ARP2, A0A8W4FN28, AGAP1, AGAP2, AGAP3, ARFRP1, ATL1, ATL2, ATL3, CPLANE2, CRACR2A, DIRAS1, DIRAS2, DNAJC27, DNM1, DNM2, DNM3, EEF1A1, EEF2, EFTUD2, ERAS, F1RSX1, FGD4, GBP1,
GBP2, GBP5, GFM2, GNL1, GPN1, GSPT1, GSPT2, GTPBP10, HBS1L, HRAS, IFT27, KRAS, LOC100155195, LOC100514912, LOC100523310, LOC100523624, LOC100523668, LOC100620900, LOC102161784, LOC110260809, LSG1, MFN2, MRAS, MTG2, MX2,
RAB11B, RAB12, RAB13, RAB17, RAB18, RAB20, RAB21, RAB22A, RAB23, RAB24, RAB25, RAB26, RAB27B, RAB29, RAB2B, RAB30, RAB33B, RAB36, RAB37, RAB38, RAB39A, RAB39B, RAB3B, RAB3D, RAB40B,
RAB40C, RAB42, RAB43, RAB44, RAB4A, RAB4B, RAB5B, RAB5C, RAB6A, RAB6B, RAB8A, RAB8B, RAC2, RAC3, RALA, RALB, RAP1A, RAP2A, RAP2C, RASEF, RASL12, RERG, RHEB, RHEBL1, RHOBTB1,
RHOD, RHOH, RHOJ, RHOU, RHOV, RND1, RND2, RND3, RNF112, RRAS, RRAS2

Genes annotated directly: enables, IEA (138):
- A0A287B3W3
- A0A287BAC3
- A0A287BBY0
- A0A8D1JXY3
- A0A8W4F6S9
- A0A8W4FEL8
- ABCE1 (ATP binding cassette subfamily E member 1)
- ARF1 (ADP ribosylation factor 1)
- ARF2 (ADP-ribosylation factor 2)
- ARF3 (ARF GTPase 3)
- ARF4 (ADP ribosylation factor 4)
- ARF5 (ADP ribosylation factor 5)
- ARHGAP35 (Rho GTPase activating protein 35)
- ARHGDIB (Rho GDP dissociation inhibitor beta)
- ARL1 (ADP ribosylation factor like GTPase 1)
- ARL10 (ADP ribosylation factor like GTPase 10)
- ARL11 (ARF like GTPase 11)
- ARL13A (ADP ribosylation factor like GTPase 13A)
- ARL13B (ADP ribosylation factor like GTPase 13B)
- ARL14 (ADP ribosylation factor like GTPase 14)
- ARL15 (ADP ribosylation factor like GTPase 15)
- ARL16 (ARF like GTPase 16)
- ARL2 (ADP ribosylation factor like GTPase 2)
- ARL4A (ADP ribosylation factor like GTPase 4A)
- ARL4C (ADP ribosylation factor like GTPase 4C)
- ARL4D (ADP ribosylation factor like GTPase 4D)
- ARL5A (ADP ribosylation factor like GTPase 5A)
- ARL5B (ADP ribosylation factor like GTPase 5B)
- ARL6 (ADP ribosylation factor like GTPase 6)
- ARL8A (ADP ribosylation factor like GTPase 8A)
- ARL8B (ADP ribosylation factor like GTPase 8B)
- ARL9 (ADP ribosylation factor like GTPase 9)
- DAP3 (death associated protein 3)
- DAPK1 (death associated protein kinase 1)
- DDX3X (DEAD-box helicase 3 X-linked)
- DIRAS3 (DIRAS family GTPase 3)
- DRG1 (developmentally regulated GTP binding protein 1)
- DRG2 (developmentally regulated GTP binding protein 2)
- EEF1A2 (eukaryotic translation elongation factor 1 alpha 2)
- EEFSEC (eukaryotic elongation factor, selenocysteine-tRNA specific)
- EFL1 (elongation factor like GTPase 1)
- EHD1 (EH domain containing 1)
- EHD2 (EH domain containing 2)
- EHD3 (EH domain containing 3)
- EHD4 (EH domain containing 4)
- EIF2S3B
- EIF5B (eukaryotic translation initiation factor 5B)
- ENTPD7 (ectonucleoside triphosphate diphosphohydrolase 7)
- F1RMQ6
- GCH1 (GTP cyclohydrolase 1)
- GEM (GTP binding protein overexpressed in skeletal muscle)
- GFM1 (G elongation factor mitochondrial 1)
- GNA12 (G protein subunit alpha 12)
- GNA13 (G protein subunit alpha 13)
- GNA14 (G protein subunit alpha 14)
- GNA15 (G protein subunit alpha 15)
- GNAI1 (G protein subunit alpha i1)
- GNAI2 (G protein subunit alpha i2)
- GNAI3 (G protein subunit alpha i3)
- GNAL (G protein subunit alpha L)
- GNAO1 (G protein subunit alpha o1)
- GNAS (GNAS complex locus)
- GNAT1 (G protein subunit alpha transducin 1)
- GNAT2 (G protein subunit alpha transducin 2)
- GNAT3 (G protein subunit alpha transducin 3)
- GNAZ (G protein subunit alpha z)
- GNL2 (G protein nucleolar 2)
- GNL3 (G protein nucleolar 3)
- GNL3L (G protein nucleolar 3 like)
- GTPBP1 (GTP binding protein 1)
- GTPBP2 (GTP binding protein 2)
- GTPBP3 (GTP binding protein 3, mitochondrial)
- GTPBP8 (GTP binding protein 8)
- GUF1 (GTP binding elongation factor GUF1)
- LOC100624149 (eukaryotic translation initiation factor 2 subunit 3)
- LOC102158400 (ras-related protein Rab-18-like)
- LOC110258925 (putative GTP-binding protein 6)
- LRRK1 (leucine rich repeat kinase 1)
- LRRK2 (leucine rich repeat kinase 2)
- MFHAS1 (multifunctional ROCO family signaling regulator 1)
- MFN1 (mitofusin 1)
- MTIF2 (mitochondrial translational initiation factor 2)
- NKIRAS1 (NFKB inhibitor interacting Ras like 1)
- NKIRAS2 (NFKB inhibitor interacting Ras like 2)
- OPA1 (OPA1 mitochondrial dynamin like GTPase)
- P02554
- RAB10 (RAB10, member RAS oncogene family)
- RAB15 (RAB15, member RAS oncogene family)
- RAB19 (RAB19, member RAS oncogene family)
- RAB28 (RAB28, member RAS oncogene family)
- RAB2A (RAB2A, member RAS oncogene family)
- RAB31 (RAB31, member RAS oncogene family)
- RAB33A (RAB33A, member RAS oncogene family)
- RAB35 (RAB35, member RAS oncogene family)
- RAB3C (RAB3C, member RAS oncogene family)
- RAB7A (RAB7A, member RAS oncogene family)
- RAB7B (RAB7B, member RAS oncogene family)
- RAB9A (RAB9A, member RAS oncogene family)
- RAB9B (RAB9B, member RAS oncogene family)
- RABL3 (RAB, member of RAS oncogene family like 3)
- RAC1 (Rac family small GTPase 1)
- RAN (RAN, member RAS oncogene family)
- RAP1B (RAP1B, member of RAS oncogene family)
- RASD1 (ras related dexamethasone induced 1)
- RASD2 (RASD family member 2)
- RASL10A (RAS like family 10 member A)
- RASL10B (RAS like family 10 member B)
- RASL11A (RAS like family 11 member A)
- RASL11B (RAS like family 11 member B)
- REM1 (RRAD and GEM like GTPase 1)
- REM2 (RRAD and GEM like GTPase 2)
- RERGL (RERG like)
- RHOB (ras homolog family member B)
- RHOBTB2 (Rho related BTB domain containing 2)
- RHOBTB3 (Rho related BTB domain containing 3)
- RHOC (ras homolog family member C)
- RHOF (ras homolog family member F, filopodia associated)
- RHOG (ras homolog family member G)
- RHOQ (ras homolog family member Q)
- RHOT1 (ras homolog family member T1)
- RIT1 (Ras like without CAAX 1)
- RRAD (RRAD, Ras related glycolysis inhibitor and calcium channel regulator)
- SRL (sarcalumenin)
- SRP54 (signal recognition particle 54)
- SRPRA (SRP receptor subunit alpha)
- TBCC (tubulin folding cofactor C)
- TPPP (tubulin polymerization promoting protein)
- TRIM23 (tripartite motif containing 23)
- TUBB (tubulin beta class I)
- TUBB1 (tubulin beta 1 class VI)
- TUBB2B (tubulin, beta 2B class IIb)
- TUBB3 (tubulin beta 3 class III)
- TUBB4A (tubulin beta 4A class IVa)
- TUBB4B (tubulin beta 4B class IVb)
- TUBB6 (tubulin beta 6 class V)
- TUFM (Tu translation elongation factor, mitochondrial)
- URGCP (upregulator of cell proliferation)
- ZNG1 (Zn regulated GTPase metalloprotein activator 1)

Genes annotated directly: enables, IBA; IEA (6):
MTG1, RRAGA, RRAGD, GTPBP4, NUGGC, RRAGC

Genes annotated directly: enables, IBA (23):
- SEPTIN14 (septin 14)
- SEPTIN4 (septin 4)
- GIMAP8 (GTPase, IMAP family member 8)
- GIMAP7 (GTPase, IMAP family member 7)
- SEPTIN10 (septin 10)
- LOC100519177 (GTPase IMAP family member 1)
- A0A8W4FHD7
- A0A286ZWW0
- RRAGB (Ras related GTP binding B)
- BMS1 (BMS1 ribosome biogenesis factor)
- GIMAP6 (GTPase, IMAP family member 6)
- SEPTIN2 (septin 2)
- SEPTIN1 (septin 1)
- GIMAP2 (GTPase, IMAP family member 2)
- GIMAP4 (GTPase, IMAP family member 4)
- SEPTIN9 (septin 9)
- IFT22 (intraflagellar transport 22)
- TSR1 (TSR1 ribosome maturation factor)
- SEPTIN11 (septin 11)
- GIMAP1 (GTPase, IMAP family member 1)
- SEPTIN5 (septin 5)
- SEPTIN7 (septin 7)
- GIMD1 (GIMAP family P-loop NTPase domain containing 1)

Genes annotated directly: enables, IEA; ISS (6):
- ARF6 (ADP ribosylation factor 6)
- ARL3 (ADP ribosylation factor like GTPase 3)
- EIF2S3 (eukaryotic translation initiation factor 2 subunit gamma)
- GNA11 (G protein subunit alpha 11)
- GNAQ (G protein subunit alpha q)
- MMUT (methylmalonyl-CoA mutase)

Genes annotated directly: enables, IEA; IBA; ISS (6):
- RAB3A (RAB3A, member RAS oncogene family)
- RAB1B (RAB1B, member RAS oncogene family)
- RAB14 (RAB14, member RAS oncogene family)
- RHOT2 (ras homolog family member T2)
- RAB1A (RAB1A, member RAS oncogene family)
- CDC42 (cell division cycle 42)

Genes annotated directly: enables, IEA; ISS; IBA (10):
- RHOA (ras homolog family member A)
- RAB32 (RAB32, member RAS oncogene family)
- NRAS (NRAS proto-oncogene, GTPase)
- RAB11A (RAB11A, member RAS oncogene family)
- SAR1B (secretion associated Ras related GTPase 1B)
- RAP2B (RAP2B, member of RAS oncogene family)
- RAB27A (RAB27A, member RAS oncogene family)
- SAR1A (secretion associated Ras related GTPase 1A)
- RAB5A (RAB5A, member RAS oncogene family)
- RAB34 (RAB34, member RAS oncogene family)

Further genes annotated to more specific terms (12):
GNG11, LOC110255211, GNG3, GNG4, GNG14, GNG5, GNGT1, GNG7, LOC100621431, ADRB3, GNG10, GNG8

Identifier: GO:0003924
Parent terms: is a ribonucleoside triphosphate phosphatase activity
Child terms with annotated genes: G protein activity (126); GTPase-dependent fusogenic activity (2)
